Disease: Bardet-Biedl syndrome 21
Species: Xenopus laevis
Database: Alliance of Genome Resources disease annotations
Description: A Bardet-Biedl syndrome that is characterized by obesity, postaxial polydactyly, retinal degeneration, and mild cognitive impairment and that has material basis in homozygous mutation in the C8ORF37 gene on chromosome 8q22.
Identifier: DOID:0081010
Synonyms: BBS21
Parent terms: is a Bardet-Biedl syndrome
Evidence codes: IEA electronic annotation

Associated genes (1):
- cfap418.L (cilia and flagella associated protein 418 L homeolog): implicated via orthology, IEA based on CFAP418 (Hsa)
